PMC7460823 F1
Homo sapiens, Enrichr library PFOCR Pathways 2023

Study: PMC7460823
Set type: genes read from a pathway figure of a published paper
Resource: https://pfocr.wikipathways.org/

Genes (18):
- ACSS2 (acyl-CoA synthetase short chain family member 2)
- CAD (carbamoyl-phosphate synthetase 2, aspartate transcarbamylase, and dihydroorotase)
- CDH1 (cadherin 1)
- FFAR2 (free fatty acid receptor 2)
- FFAR3 (free fatty acid receptor 3)
- LATS1 (large tumor suppressor kinase 1)
- MMP9 (matrix metallopeptidase 9)
- SMAD2 (SMAD family member 2)
- SMAD3 (SMAD family member 3)
- SNAI1 (snail family transcriptional repressor 1)
- TAAR8 (trace amine associated receptor 8)
- TAAR8A
- TAAR8B
- TAAR8C
- TAAR9 (trace amine associated receptor 9)
- TGFB1 (transforming growth factor beta 1)
- TLR4 (toll like receptor 4)
- YAP1 (Yes1 associated transcriptional regulator)
